L-glutamine import across plasma membrane
Arabidopsis thaliana, Gene Ontology annotations

The directed movement of L-glutamine from outside of a cell, across the plasma membrane and into the cytosol.

Identifier: GO:1903803
Synonyms: L-glutamine import into cell; L-glutamine uptake
Parent terms: is a L-glutamine transport; is a amino acid import across plasma membrane; is a L-alpha-amino acid transmembrane transport
Aspect: biological process
Evidence codes: IDA direct assay

Genes annotated directly (2):
- AAT1 (amino acid transporter 1): involved in, IDA PMID:8618839
- CAT8 (cationic amino acid transporter 8): involved in, IDA PMID:20111724
